Organism: Homo sapiens
Source: miEAA, miRTarBase mature

microRNAs (43):
hsa-miR-122-5p hsa-miR-1255b-2-3p hsa-miR-1267 hsa-miR-1304-3p hsa-miR-143-5p hsa-miR-155-5p hsa-miR-182-5p hsa-miR-203b-3p hsa-miR-212-5p hsa-miR-24-3p hsa-miR-3135b hsa-miR-3182 hsa-miR-329-3p hsa-miR-362-3p hsa-miR-3652 hsa-miR-367-5p hsa-miR-3941 hsa-miR-4284 hsa-miR-4423-5p hsa-miR-4430 hsa-miR-455-3p hsa-miR-4652-3p hsa-miR-4731-3p hsa-miR-4757-5p hsa-miR-4772-3p
hsa-miR-4775 hsa-miR-4801 hsa-miR-504-3p hsa-miR-5693 hsa-miR-5698 hsa-miR-603 hsa-miR-6501-5p hsa-miR-6744-3p hsa-miR-6791-3p hsa-miR-6813-3p hsa-miR-6829-3p hsa-miR-6878-3p hsa-miR-6890-3p hsa-miR-7158-3p hsa-miR-744-3p hsa-miR-8057 hsa-miR-8485 hsa-miR-891a-3p

microRNA set: CISD2
